# myelin assembly

Organism: Danio rerio
Source: ZFIN single-gene phenotypes, by affected structure or process
Aspect: biological process

The process in which the wraps of cell membrane that constitute myelin are laid down around an axon in the central or peripheral nervous system.

Genes whose perturbation gives this phenotype (3):
- kif1b (kinesin family member 1B): (disrupted) kif1b<st43/st43> ZDB-PUB-090616-36
- nkx2.2a (NK2 homeobox 2a): (disrupted) vu17Tg; vu19Tg + MO4-nkx2.2a (AB) ZDB-PUB-080124-9
- sox10 (SRY-box transcription factor 10): (disrupted) sox10<m241/m241>; vu17Tg (AB) ZDB-PUB-080124-9; (disrupted) sox10<m241/m241>; vu234Tg (AB) ZDB-PUB-080124-9; (disrupted) sox10<tw11/tw11>; vu17Tg (AB) ZDB-PUB-080124-9

Further genes annotated to more specific terms (1):
- nrg1 (neuregulin 1)

Identifier: GO:0032288
Synonyms: myelin sheath assembly
Parent terms: is a cellular component assembly involved in morphogenesis; part of myelination
Child terms with annotated genes: peripheral nervous system myelin formation (1)
